Organism: Saccharomyces cerevisiae S288C
Source: Alliance of Genome Resources disease annotations
Evidence codes: IEA electronic annotation; ISS sequence or structural similarity

Associated genes (4):
- GLR1 (glutathione-disulfide reductase GLR1): marker via orthology, IEA based on Gsr (Rno)
- GPM2 (phosphoglycerate mutase family protein GPM2): implicated via orthology, IEA based on PGAM2 (Hsa)
- PAH1 (phosphatidate phosphatase PAH1): implicated, ISS based on LPIN1 (Hsa), LPIN2 (Hsa), LPIN3 (Hsa) PMID:22481384; ISS based on LPIN1 (Hsa) PMID:18817903; ISS based on LPIN1 (Hsa) PMID:20583302 | implicated via orthology, IEA based on LPIN1 (Hsa)
- GPM1 (phosphoglycerate mutase GPM1): implicated via orthology, IEA based on PGAM2 (Hsa)

Disease: myoglobinuria
A myopathy that is characterized by an increased urinary excretion of myoglobin.
Identifier: DOID:0080108
Synonyms: myoglobinurias
Parent terms: is a myopathy; is a Rhabdomyolysis
